Organism: Homo sapiens
Source: miEAA, GO Annotations indirect mature

microRNAs (84):
- hsa-miR-6790-3p
- hsa-miR-139-3p
- hsa-miR-6849-3p
- hsa-miR-1247-3p
- hsa-miR-5692a
- hsa-miR-122-5p
- hsa-miR-3666
- hsa-miR-767-5p
- hsa-miR-23a-3p
- hsa-miR-7158-3p
- hsa-miR-6884-5p
- hsa-miR-1225-3p
- hsa-miR-4680-5p
- hsa-miR-593-5p
- hsa-miR-4649-3p
- hsa-miR-764
- hsa-miR-4433a-3p
- hsa-miR-129-5p
- hsa-miR-766-3p
- hsa-miR-6510-3p
- hsa-miR-485-5p
- hsa-miR-15b-5p
- hsa-miR-6720-5p
- hsa-miR-3940-3p
- hsa-miR-5197-5p
- hsa-miR-1248
- hsa-miR-4522
- hsa-miR-26b-5p
- hsa-miR-4722-5p
- hsa-miR-92a-3p
- hsa-miR-6893-5p
- hsa-miR-661
- hsa-miR-6888-5p
- hsa-miR-541-3p
- hsa-miR-940
- hsa-miR-572
- hsa-miR-7162-3p
- hsa-miR-3120-5p
- hsa-miR-4683
- hsa-miR-183-5p
- hsa-miR-5088-3p
- hsa-miR-3652
- hsa-miR-504-3p
- hsa-miR-6808-5p
- hsa-miR-6776-5p
- hsa-miR-7703
- hsa-miR-130a-3p
- hsa-miR-1827
- hsa-miR-4793-3p
- hsa-miR-3664-5p
- hsa-miR-4430
- hsa-miR-542-3p
- hsa-miR-218-5p
- hsa-miR-4295
- hsa-miR-301b-3p
- hsa-miR-654-5p
- hsa-miR-301a-3p
- hsa-miR-7854-3p
- hsa-miR-1233-3p
- hsa-miR-6888-3p
- hsa-miR-665
- hsa-miR-96-5p
- hsa-miR-6134
- hsa-miR-508-5p
- hsa-miR-3135b
- hsa-miR-125a-3p
- hsa-miR-6746-5p
- hsa-miR-6742-3p
- hsa-miR-106a-3p
- hsa-miR-130b-3p
- hsa-miR-4252
- hsa-miR-3929
- hsa-miR-4768-3p
- hsa-miR-454-3p
- hsa-miR-4635
- hsa-miR-124-3p
- hsa-miR-3934-5p
- hsa-miR-378a-5p
- hsa-miR-1228-5p
- hsa-miR-4478
- hsa-miR-7160-5p
- hsa-miR-6821-3p
- hsa-miR-6512-3p
- hsa-miR-203b-3p

microRNA set: negative regulation of beta-galactosidase activity (GO:1903770)
